# lamellipodium morphogenesis

Organism: Macaca mulatta
Source: Gene Ontology annotations
Aspect: biological process
Evidence codes: IBA biological aspect of ancestor; IEA electronic annotation

A process that is carried out at the cellular level and in which the structure of a lamellipodium is organized.

Genes annotated directly (5):
- F6PM91: involved in, IBA
- LOC719690: involved in, IBA
- SNX1 (sorting nexin 1): involved in, IEA
- SNX2 (sorting nexin 2): involved in, IEA
- WASF1 (WASP family member 1): involved in, IEA

Identifier: GO:0072673
Parent terms: is a lamellipodium organization; is a plasma membrane bounded cell projection morphogenesis
